Organism: Mus musculus
Source: Mouse Genome Informatics, Mammalian Phenotype annotations of single-gene genotypes

Genes whose perturbation gives this phenotype (2):
- Lrrk2 (leucine-rich repeat kinase 2): Lrrk2<tm1.1Hlme>/Lrrk2<tm1.1Hlme> PMID:25836420
- Serac1 (serine active site containing 1): Serac1<em1Bcgen>/Serac1<em1Bcgen> PMID:35235340

Further genes annotated to more specific terms (7):
- Vcp (valosin containing protein)
- mt-Nd6 (NADH dehydrogenase 6, mitochondrial)
- Tmem135 (transmembrane protein 135)
- Gt(ROSA)26Sor (gene trap ROSA 26, Philippe Soriano)
- Ucp2 (uncoupling protein 2 (mitochondrial, proton carrier))
- Lbr (lamin B receptor)
- Adck2 (aarF domain containing kinase 2)

Phenotype: abnormal mitochondrial fission
anomaly in the expansion rate of the cellular organelles responsible for energy production by division
Identifier: MP:0006037
Synonyms: abnormal mitochondrial proliferation
Parent terms: is a abnormal mitochondrial biogenesis
Child terms with annotated genes: increased mitochondrial fission (5); decreased mitochondrial fission (2)
